Organism: Mus musculus
Source: Gene Ontology annotations
Aspect: molecular function
Evidence codes: IEA electronic annotation; ISO sequence orthology; ISS sequence or structural similarity

Genes annotated directly (2):
- Mindy2 (MINDY lysine 48 deubiquitinase 2): enables, ISS; IEA; ISO
- Ubxn1 (UBX domain protein 1): enables, ISS; IEA; ISO

GO term: K6-linked polyubiquitin modification-dependent protein binding
Binding to a protein upon poly-ubiquitination formed by linkages between lysine residues at position 6 in the target protein.
Identifier: GO:0071796
Parent terms: is a polyubiquitin modification-dependent protein binding
